Organism: Homo sapiens
Source: miEAA, GO Annotations indirect mature

microRNAs (11):
- hsa-miR-335-5p
- hsa-miR-4307
- hsa-miR-4477a
- hsa-miR-548aa
- hsa-miR-548ac
- hsa-miR-548ap-3p
- hsa-miR-548bb-3p
- hsa-miR-548d-3p
- hsa-miR-548h-3p
- hsa-miR-548t-3p
- hsa-miR-548z

microRNA set: galactose 3-O-sulfotransferase activity (GO:0050694)
